Relations of Homo sapiens AFG3L2 in MSigDB transcription factor motif sets, through Pathway Commons

AFG3L2 has its expression controlled by ESRRA; RORA; SF1.